Transcription factor: MYCN (MYCN proto-oncogene, bHLH transcription factor)
Species: Homo sapiens
Database: ChEA3 tissue library, cervix
Content: genes co-expressed with the factor in samples of this tissue

Co-expressed genes (300):
UGT2A3, MUC22, DEFB109A, MRPL42P4, FXYD6-FXYD2, NUS1P2, CTD-2285G11.1, RP11-433C9.3, MGAM2, TRBV27, DEFB109B, IGKJ1, ACSM5P1, AC096579.13, REG3A, ANTXRLP1, PTP4A1P6, BMS1P21, PPP1R2P2, UBE2Q2P6, UBE2Q2P11, ZNF727, CADM3, CSPG4P5, RSU1P3,
ZNF705A, PRSS2, ACR, SHISA6, RP11-15B24.3, CLDN34, IGKJ2, H3P4, LDC1P, DLGAP2, RP11-65B7.2, SIGLEC6, OR2A1, AC023908.1, RP11-885B4.2, TMEM238L, RP11-481L19.3, GPR79P, PGAM2, TRGV1, PRSS51, RP11-522B15.6, AL365273.1, IDSP1, AC005779.2,
FAM3D, RP11-741G21.1, CTD-2547E10.6, RP11-403I13.9, RP11-508N22.9, DEFB109D, IGKJ4, OR5BT1P, RP11-382B18.5, RP11-113C12.4, RP5-937E21.8, CEACAM20, RP11-303G3.6, RFLNA, RP11-73B2.6, RNF186, RP11-141C7.2, RP11-574E24.3, AC016582.2, AC004381.8, NTF3, H3-7, INHCAP, RP11-206L10.8, PNOC,
RP11-404P21.9, CDR1, PFN1P4, MRPL35P3, SPDYE18, RP11-182J1.14, RP11-166N6.3, RP11-119J18.1, AC055876.1, HMGN2P15, CDX1, ANKRD62P1, RP11-369J21.13, KRTDAP, ADH1C, RP1-131F15.2, GUCY2C, CYP4F24P, GPAA1P1, TDH, OR52V1P, AC007875.2, PPP1R2P1, RP11-236F9.2, SAA2-SAA4,
GOLGA8M, CCDC179, CFAP47, RAB44, PFN1P3, FXYD2, ACSM5, GCSHP3, RP11-96C23.11, SYT14P1, AC131097.4, OR7E101P, ACSM1, PKHD1L1, OR5BK1P, DSG1, SMIM10L2A, GLUD1P6, RP13-210D15.4, TRGV2, TRIM26BP, RP11-343C2.7, RP11-844P9.2, CCDC196, GLUD1P2,
ACOT6, ADAM20P1, LINC02572, AC090958.5, CRNN, PGBD4P3, RP11-98L12.2, CYP4F25P, CFAP99, FAM90A2P, RP11-100G15.10, KRT1, RP11-403I13.4, HMGN2P38, RP11-402G3.5, AC130709.1, RP11-1036E20.7, PAH, ADAD2, CTD-2313N18.7, PPP1R2B, ADH1A, UBE2Q2P16, HCG22, RP11-481L19.2,
NRXN1, PFN1P10, FAM90A12, CYP2G1P, RP11-266K4.1, MIPEPP3, RP11-690I21.3, TSPEAR, PFN1P8, CTD-2104P17.1, PARP4P3, BP-2171C21.2, SPINK7, FAM187B2P, RTL1, FAM238A, RP11-301M17.1, RP13-33H18.1, RP11-340E6.1, DPYS, RP11-23J9.7, TTC36, XKR7, RP13-210D15.9, RP11-307N16.6,
PLAC9, NKX6-2, SFTA2, RP11-81A22.5, RP11-505K9.4, MTTP, UGT2B7, ZNF729, RP11-613H2.1, SNX18P26, LCE3D, RP11-262H14.11, TAS2R12P, TBC1D26, OR5AH1P, RP11-211N8.3, STAB2, ABCB1, GRIFIN, MUC3A, CTD-2666L21.1, WEE2, ACSM4, HMGN2P35, IFITM4P,
AC144568.4, SSPOP, CRHBP, RP11-123K3.4, OR52H2P, AKAP17BP, KRT18P60, SIGLEC17P, ADAMTS19, MYBPC1, MUCL3, CA3, RP11-84A14.6, ERLEC1P1, SCGB2A2, PRAC2, RBBP4P2, FMO2, TSSK1B, RP1-172N19.1, FAM90A1, FAM86FP, LAMP5, PFN1P6, MBL3P,
RNY4P13, GXYLT1P4, RP4-809F18.1, RP11-402G3.3, RP11-1223D19.1, CH17-385C13.2, PDZK1P1, RP11-231C14.6, AP002884.2, KCNK4, PDE4DIPP4, GS1-259H13.13, ERICH6, MS4A15, CTC-250P20.2, RPL23AP51, LINC02881, ANKFN1, SMURF2P1, ITLN2, RP11-672F9.1, TEX26, OR5BA1P, SRD5A2, RPL13P6,
RP11-478C6.2, RP11-74M13.5, HMGN2P27, YWHAEP7, RP11-553K23.2, KRTAP5-2, SLC6A21P, CAPN3, RP11-848G14.2, AF011889.5, TUBA3D, OR6F1, RP11-403P17.5, AC213203.1, FOXD3, RP11-1223D19.2, TMEM191B, RP11-472I20.5, FIGNL2, FAM91A3P, ADGRF5, TMC3, ALDH3B2, HSFY2, KCNJ10,
RPS3AP34, OR2A4, RP11-848P1.9, BMS1P7, KRT2, ARSL, ENPP7P3, RPL13, RP11-294C11.9, PLGLB2, REP15, RP11-343C2.9, RPSAP41, FOXS1, IGHE, RAB40AL, RIMBP2, THBS4, HMGB1P35, CH17-13I23.3, LILRP2, GLUD2, AC093724.2, KIF28P, EVX1
